Organism: Homo sapiens
Source: Enrichr library BioPlanet 2019
Set type: genes taking part in a curated pathway
Resource: https://tripod.nih.gov/bioplanet/

Genes (51):
- IFNA1 (interferon alpha 1)
- IFNAR1 (interferon alpha and beta receptor subunit 1)
- IFNB1 (interferon beta 1)
- IRF9 (interferon regulatory factor 9)
- JAK1 (Janus kinase 1)
- PTP4A1 (protein tyrosine phosphatase 4A1)
- PTP4A2 (protein tyrosine phosphatase 4A2)
- PTP4A3 (protein tyrosine phosphatase 4A3)
- PTPMT1 (protein tyrosine phosphatase mitochondrial 1)
- PTPN1 (protein tyrosine phosphatase non-receptor type 1)
- PTPN11 (protein tyrosine phosphatase non-receptor type 11)
- PTPN12 (protein tyrosine phosphatase non-receptor type 12)
- PTPN13 (protein tyrosine phosphatase non-receptor type 13)
- PTPN14 (protein tyrosine phosphatase non-receptor type 14)
- PTPN18 (protein tyrosine phosphatase non-receptor type 18)
- PTPN2 (protein tyrosine phosphatase non-receptor type 2)
- PTPN20 (protein tyrosine phosphatase non-receptor type 20)
- PTPN21 (protein tyrosine phosphatase non-receptor type 21)
- PTPN22 (protein tyrosine phosphatase non-receptor type 22)
- PTPN23 (protein tyrosine phosphatase non-receptor type 23)
- PTPN3 (protein tyrosine phosphatase non-receptor type 3)
- PTPN4 (protein tyrosine phosphatase non-receptor type 4)
- PTPN5 (protein tyrosine phosphatase non-receptor type 5)
- PTPN6 (protein tyrosine phosphatase non-receptor type 6)
- PTPN7 (protein tyrosine phosphatase non-receptor type 7)
- PTPN9 (protein tyrosine phosphatase non-receptor type 9)
- PTPRA (protein tyrosine phosphatase receptor type A)
- PTPRB (protein tyrosine phosphatase receptor type B)
- PTPRC (protein tyrosine phosphatase receptor type C)
- PTPRD (protein tyrosine phosphatase receptor type D)
- PTPRE (protein tyrosine phosphatase receptor type E)
- PTPRF (protein tyrosine phosphatase receptor type F)
- PTPRG (protein tyrosine phosphatase receptor type G)
- PTPRH (protein tyrosine phosphatase receptor type H)
- PTPRJ (protein tyrosine phosphatase receptor type J)
- PTPRK (protein tyrosine phosphatase receptor type K)
- PTPRM (protein tyrosine phosphatase receptor type M)
- PTPRN (protein tyrosine phosphatase receptor type N)
- PTPRO (protein tyrosine phosphatase receptor type O)
- PTPRQ (protein tyrosine phosphatase receptor type Q)
- PTPRR (protein tyrosine phosphatase receptor type R)
- PTPRS (protein tyrosine phosphatase receptor type S)
- PTPRT (protein tyrosine phosphatase receptor type T)
- PTPRU (protein tyrosine phosphatase receptor type U)
- PTPRZ1 (protein tyrosine phosphatase receptor type Z1)
- PTPRZ2 (protein tyrosine phosphatase receptor type Z2)
- STAT1 (signal transducer and activator of transcription 1)
- STAT2 (signal transducer and activator of transcription 2)
- TYK2 (tyrosine kinase 2)
- V
- V/P

Gene list: Type I interferon (interferon-alpha/beta) pathway
